# NKX2-6 (NK2 homeobox 6)

Organism: Homo sapiens
Source: ChEA3 tissue library, cervix
Content: genes co-expressed with the factor in samples of this tissue

Co-expressed genes (300):
OR9P1P RP11-274E6.1 RP11-459D22.1 MTND4P33 AC073465.2 BSNDP1 CTD-2054H24.1 KRTAP5-3 RP11-554D14.3 USP17L4 RP4-673D20.4 POTEB2 RP11-37O16.8 AC073325.2 ABCF2P2 TRBV5-7 KIR3DS1 RP11-489M13.3 AC006026.12 AC007557.5 AC132479.4 AL353997.11 CTD-2533K21.2 MTCO2P24 NDUFA5P6
OR11J2P OR7E159P RP1-90J4.2 RP11-229C3.4 SDR42E1P4 BX682235.1 CYB5AP5 OR7E96P RP1-249C1.1 MTND4P8 RP3-425C14.7 RP11-882I15.1 RP11-127H13.1 MRPS33P4 RP11-10E6.1 SUMO2P12 RP11-589F4.2 MTCO1P6 AC005176.1 BECN1P2 HMGN1P32 RP11-1059L18.1 RP11-499O7.4 RP11-640A1.4 RP6-14C6.3
RP11-21I4.4 FRG2DP MTCO3P16 RP11-10A14.8 RPL35AP18 RP11-178H8.3 RP11-846F4.14 LL0YNC03-29C1.1 OR2P1P TCEA1P3 SIGLEC27P SDAD1P3 IGLVI-63 RP11-160C18.5 RP11-174E22.2 CTC-788C1.2 RP11-756G12.1 RP11-501H19.2 OR7D4 AP000889.2 CTD-2335L22.6 LA16C-2F2.5 LA16C-60G3.5 NF1P3 OR7D1P
RP11-1277H1.3 RP11-340I6.4 RP11-468N14.10 RP11-61K20.1 RP11-94P11.3 SSU72L1 LONRF2P1 KRTAP21-4P AC004866.3 RP11-726G23.2 MTCO2P4 RP11-228G3.1 DDX39BP1 RPL9P33 RP11-568J23.7 RP11-366M4.14 RPL31P54 AF228730.5 RP11-589C21.1 RP3-481A17.1 CTB-56J15.1 RP6-29D12.2 CYP4F10P NEUROD6 RP11-163O19.16
AARS1P1 ABC12-47043100G14.2 ABC9-43961700F1.1 ABCB10P1 ABHD17AP8 AC002127.2 AC004386.3 AC004866.1 AC005042.1 AC005176.3 AC005357.1 AC005626.3 AC006070.12 AC006133.3 AC006133.7 AC006328.1 AC006335.10 AC006335.6 AC006366.3 AC006390.4 AC006445.1 AC006499.9 AC006987.5 AC006989.2 AC007115.3
AC007274.2 AC007274.5 AC007322.1 AC007322.3 AC007322.5 AC007322.7 AC007742.3 AC007967.3 AC007967.4 AC008173.1 AC008622.1 AC008641.1 AC008746.10 AC008984.5 AC009121.1 AC009161.1 AC009237.13 LINC03052 AC009237.4 AC009237.5 AC009237.6 AC009491.1 AC009491.2 AC009494.3 AC009892.2
AC009892.5 AC009892.9 AC009947.2 AC009965.1 AC010086.5 AC010141.1 AC010141.4 AC010141.6 AC010141.8 AC010153.3 AC010518.2 AC010518.3 AC010655.1 AC010731.6 AC011233.2 AC011380.1 AC011998.2 AC012005.2 AC012075.1 AC012363.1 AC013269.5 AC013442.1 AC016694.2 AC016734.1 AC016907.2
AC016991.1 AC017019.1 AC018880.2 AC018892.8 AC018902.1 AC019185.3 AC022210.1 AC023128.2 AC023274.4 AC023274.6 AC024361.1 AC026449.1 AC037482.2 AC053503.2 AC055866.1 AC062016.1 AC063956.1 AC063956.2 AC068135.1 AC068287.1 AC069499.1 AC073130.2 AC078899.4 AC079767.3 AC083939.1
AC084121.14 AC087499.8 AC087651.1 AC087651.2 AC091069.1 AC091304.1 AC092421.1 AC092601.1 AC092628.3 AC097463.2 AC098784.1 AC103563.2 AC103563.6 AC104389.1 AC104389.2 AC104581.1 AC105009.1 AC106883.1 AC114755.2 AC126407.1 AC127391.3 AC133104.2 AC136896.2 AC151960.1 ACTR3BP1
ACTR3BP6 AE000659.41 AE000660.21 AF196972.10 AF228730.13 AF254982.2 AGGF1P5 AGGF1P6 AGKP1 AL049872.1 AL135842.1 AL138751.1 AL158839.1 AL162426.1 AL356135.1 AL645922.1 ALDH7A1P3 ALDH7A1P4 AMELY AP000244.11 AP000350.8 AP000435.3 AP000457.2 AP000567.27 AP001506.1
AP001888.1 APOBEC3AP1 ARAFP1 ARAFP3 ARL2BPP8 ARSDP1 ARSFP1 ATG4AP1 ATP5F1AP8 ATP5F1EP1 ATP5MGP5 ATP6V0E1P4 AZU1P1 BNIP3P18 BNIP3P2 BNIP3P23 BNIP3P31 BNIP3P34 BPY2 BPY2B BPY2C BPY2DP BRK1P2 LINC02914 C1QL1P1
CDRT15P5 C2orf69P3 C2orf69P4 CDRT15P2 CDX4 CDY1 CDY10P CDY11P CDY12P CDY13P CDY14P CDY15P CDY17P CDY18P CDY19P CDY1B CDY20P CDY22P CDY23P CDY2A CDY2B CDY3P CDY4P CDY5P CDY6P
